# forelimb digit 3 phalanx

Organism: Mus musculus
Source: Alliance of Genome Resources curated wild-type expression
Aspect: anatomical structure

Genes expressed here (47):
- Acot6 (acyl-CoA thioesterase 6): (TS23, RNA in situ) PMID:21267068
- Btbd3 (BTB domain containing 3): (TS23, RNA in situ) PMID:21267068
- Caly (calcyon neuron-specific vesicular protein): (TS23, RNA in situ) PMID:21267068
- Camkv (CaM kinase-like vesicle-associated): (TS23, RNA in situ) PMID:21267068
- Col27a1 (collagen, type XXVII, alpha 1): (TS23, RNA in situ) PMID:21267068
- Col2a1 (collagen, type II, alpha 1): (TS23, RNA in situ) PMID:21267068
- Col9a1 (collagen, type IX, alpha 1): (TS23, RNA in situ) PMID:21267068
- Crispld1 (cysteine-rich secretory protein LCCL domain containing 1): (TS23, RNA in situ) PMID:21267068
- Cspg4 (chondroitin sulfate proteoglycan 4): (TS23, RNA in situ) PMID:21267068
- Cthrc1 (collagen triple helix repeat containing 1): (TS23, RNA in situ) PMID:21267068
- Cytl1 (cytokine-like 1): (TS23, RNA in situ) PMID:21267068
- E330013P04Rik (RIKEN cDNA E330013P04 gene): (TS23, RNA in situ) PMID:21267068
- Enpp2 (ectonucleotide pyrophosphatase/phosphodiesterase 2): (TS23, RNA in situ) PMID:21267068
- Erg (ETS transcription factor): (TS23, RNA in situ) PMID:21267068
- Fgfrl1 (fibroblast growth factor receptor-like 1): (TS23, RNA in situ) PMID:21267068
- Fibin (fin bud initiation factor homolog (zebrafish)): (TS23, RNA in situ) PMID:21267068
- Foxp2 (forkhead box P2): (TS23, RNA in situ) PMID:21267068
- Foxq1 (forkhead box Q1): (TS23, RNA in situ) PMID:21267068
- Gli3 (GLI-Kruppel family member GLI3): (TS23, RNA in situ) PMID:21267068
- H2-T22 (histocompatibility 2, T region locus 22): (TS23, RNA in situ) PMID:21267068
- Hoxa13 (homeobox A13): (TS23, RNA in situ) PMID:21267068
- Ism1 (isthmin 1, angiogenesis inhibitor): (TS23, RNA in situ) PMID:21267068
- Jdp2 (Jun dimerization protein 2): (TS23, RNA in situ) PMID:21267068
- Ndrg2 (N-myc downstream regulated gene 2): (TS23, RNA in situ) PMID:21267068
- Podn (podocan): (TS23, RNA in situ) PMID:21267068
- Pou3f3 (POU domain, class 3, transcription factor 3): (TS23, RNA in situ) PMID:21267068
- Prickle1 (prickle planar cell polarity protein 1): (TS23, RNA in situ) PMID:21267068
- Ptch1 (patched 1): (TS23, RNA in situ) PMID:21267068
- Pth1r (parathyroid hormone 1 receptor): (TS23, RNA in situ) PMID:21267068
- Runx2 (runt related transcription factor 2): (TS23, RNA in situ) PMID:21267068
- Serinc5 (serine incorporator 5): (TS23, RNA in situ) PMID:21267068
- Serpine2 (serine (or cysteine) peptidase inhibitor, clade E, member 2): (TS23, RNA in situ) PMID:21267068
- Slc27a1 (solute carrier family 27 (fatty acid transporter), member 1): (TS23, RNA in situ) PMID:21267068
- Slc38a6 (solute carrier family 38, member 6): (TS23, RNA in situ) PMID:21267068
- Spmip6 (sperm microtubule inner protein 6): (TS23, RNA in situ) PMID:21267068
- Stard3nl (STARD3 N-terminal like): (TS23, RNA in situ) PMID:21267068
- Synpo (synaptopodin): (TS23, RNA in situ) PMID:21267068
- Tcam1 (testicular cell adhesion molecule 1): (TS23, RNA in situ) PMID:21267068
- Tgfbi (transforming growth factor, beta induced): (TS23, RNA in situ) PMID:21267068
- Tgif2 (TGFB-induced factor homeobox 2): (TS23, RNA in situ) PMID:21267068
- Tmem50b (transmembrane protein 50B): (TS23, RNA in situ) PMID:21267068
- Tox (thymocyte selection-associated high mobility group box): (TS23, RNA in situ) PMID:21267068
- Trmt10c (tRNA methyltransferase 10C, mitochondrial RNase P subunit): (TS23, RNA in situ) PMID:21267068
- Tut7 (terminal uridylyl transferase 7): (TS23, RNA in situ) PMID:21267068
- Wscd2 (WSC domain containing 2): (TS23, RNA in situ) PMID:21267068
- Wwp2 (WW domain containing E3 ubiquitin protein ligase 2): (TS23, RNA in situ) PMID:21267068
- Zfp469 (zinc finger protein 469): (TS23, RNA in situ) PMID:21267068

Identifier: EMAPA:19117
Parent terms: is a forelimb phalanx; part of forelimb digit 3
